CC2D2A (Homo sapiens): relations recorded in curated interaction databases

CC2D2A interacts with AHI1 (IntAct/BioGRID) [PMID 26638075]; ASCC2 (IntAct/BioGRID) [PMID 26638075]; ASCC3 (IntAct/BioGRID) [PMID 26638075]; B9D1 (IntAct/BioGRID) [PMID 26638075]; B9D2 (IntAct/BioGRID) [PMID 26638075, 33961781]; BIRC3 (BioGRID) [PMID 30948266]; CCDC138 (IntAct/BioGRID) [PMID 26638075]; CEP131 (IntAct/BioGRID) [PMID 26638075]; CEP290 (BioGRID) [PMID 18950740]; DVL3 (IntAct/BioGRID) [PMID 26638075]; ECH1 (IntAct/BioGRID) [PMID 26638075]; GPATCH1 (IntAct/BioGRID) [PMID 26638075]; HAUS8 (IntAct/BioGRID) [PMID 26638075]; LMNA (IntAct/BioGRID) [PMID 26638075]; MB21D2 (IntAct/BioGRID) [PMID 26638075]; MICAL3 (BioGRID) [PMID 26485645]; MKS1 (IntAct/BioGRID) [PMID 26638075]; NINL (BioGRID) [PMID 26485645]; NOLC1 (IntAct/BioGRID) [PMID 26638075]; NOP2 (IntAct/BioGRID) [PMID 26638075]; OFD1 (IntAct/BioGRID) [PMID 26638075]; PCM1 (IntAct/BioGRID) [PMID 26638075]; RET (BioGRID) [PMID 26638075]; RPF2 (IntAct/BioGRID) [PMID 26638075]; SNU13 (IntAct/BioGRID) [PMID 26638075].
CC2D2A interacts with SRP72 (IntAct/BioGRID) [PMID 26638075]; SRP9 (IntAct/BioGRID) [PMID 26638075]; SSX2IP (IntAct/BioGRID) [PMID 26638075]; STAMBPL1 (IntAct/BioGRID) [PMID 26638075]; STAU1 (IntAct/BioGRID) [PMID 26638075]; TCTN1 (IntAct/BioGRID) [PMID 28514442, 33961781]; TCTN2 (BioGRID) [PMID 33961781]; TCTN3 (IntAct/BioGRID) [PMID 26638075]; TDRD3 (IntAct/BioGRID) [PMID 26638075]; TMEM231 (BioGRID) [PMID 33961781]; TRIM26 (IntAct/BioGRID) [PMID 26638075]; UNC45A (IntAct/BioGRID) [PMID 26638075]; WDR55 (IntAct/BioGRID) [PMID 26638075]; WDR83 (IntAct/BioGRID) [PMID 26638075]; XRN1 (IntAct/BioGRID) [PMID 26638075]; YTHDC2 (IntAct/BioGRID) [PMID 26638075]; YWHAH (IntAct/BioGRID) [PMID 26638075]; ZC3H15 (IntAct/BioGRID) [PMID 26638075].
CC2D2A is in a complex with AHI1 (IntAct) [PMID 14681455, 22179047, 28401750, 32726168]; B9D1 (IntAct) [PMID 14681455, 22179047, 28401750, 32726168]; B9D2 (IntAct) [PMID 14681455, 22179047, 28401750, 32726168]; CEP290 (CORUM) [PMID 18950740]; MKS1 (IntAct) [PMID 14681455, 22179047, 28401750, 32726168]; TCTN1 (IntAct) [PMID 14681455, 22179047, 28401750, 32726168]; TCTN2 (IntAct) [PMID 14681455, 22179047, 28401750, 32726168]; TCTN3 (IntAct) [PMID 14681455, 22179047, 28401750, 32726168]; TMEM107 (IntAct) [PMID 14681455, 22179047, 28401750, 32726168]; TMEM17 (IntAct) [PMID 14681455, 22179047, 28401750, 32726168]; TMEM216 (IntAct) [PMID 14681455, 22179047, 28401750, 32726168]; TMEM231 (IntAct) [PMID 14681455, 22179047, 28401750, 32726168]; TMEM237 (IntAct) [PMID 14681455, 22179047, 28401750, 32726168]; TMEM67 (IntAct) [PMID 14681455, 22179047, 28401750, 32726168].